regulation of protein localization to adherens junction
Canis lupus familiaris, Gene Ontology annotations

Any process that modulates the frequency, rate or extent of protein localization to adherens junction. An adherens junction is a cell-cell junction composed of the epithelial cadherin-catenin complex at which the cytoplasmic face of the plasma membrane is attached to actin filaments.

Identifier: GO:1904702
Synonyms: regulation of protein localisation in cell-cell adherens junction; regulation of protein localisation to cell-cell adherens junction; regulation of protein localization in cell-cell adherens junction
Parent terms: is a regulation of protein localization to cell-cell junction
Regulates: regulates protein localization to adherens junction
Child terms with annotated genes: positive regulation of protein localization to adherens junction (1)
Aspect: biological process
Evidence codes: IEA electronic annotation

Genes annotated directly (1):
- VCL (vinculin): involved in, IEA

Further genes annotated to more specific terms (1):
DSG3
